Organism: Sus scrofa
Source: Gene Ontology annotations
Aspect: biological process
Evidence codes: IEA electronic annotation

Genes annotated directly (1):
- MEGF10 (multiple EGF like domains 10): involved in, IEA

Further genes annotated to more specific terms (12):
ACTN3 CTNNB1 DLL1 FRMD4B MYOD1 MYOG TGFB1 SHOX2 WNT3A MYF5 MYF6 MEF2C

GO term: regulation of skeletal muscle tissue development
Any process that modulates the frequency, rate or extent of skeletal muscle tissue development.
Identifier: GO:0048641
Parent terms: is a regulation of striated muscle tissue development
Regulates: regulates skeletal muscle tissue development
Child terms with annotated genes: negative regulation of skeletal muscle tissue development (1); positive regulation of skeletal muscle tissue development (11)
